Cranio-osteoarthropathy ORPHA:1525
Homo sapiens, Enrichr library Orphanet Augmented 2021

Set type: genes associated with a disease
Resource: http://www.orphadata.org/

Genes (101):
ADH1C, AKR1C3, ALDH1A1, AQP3, B3GNT3, C1orf116, C3orf85, CD2, CD200R1, CD3D, CD3E, CD8B, CDC50B, CDH1, CEACAM1, CEACAM6, CLIC5, CLRN3, CORO2A, CPA3, CRB3, CRYBG2, CYP2C18, CYP4F12, DEFB1,
DENND1C, DENND2D, EDAR, ELF3, EPHX2, F11R, F5, FAAH2, FAM3D, FBP1, FYB1, GALNT3, GIMAP7, GLOD5, GPA33, GPX2, GSTA1, GSTK1, GZMA, GZMB, HDC, HGD, HMGCS2, HPGD, HPGDS,
ICOS, IL1R2, IL1RN, IQGAP2, ITLN1, JAML, KCNK5, KLRB1, LCN2, LLGL2, LYZ, MPZL2, MPZL3, PDZK1IP1, PLBD1, POF1B, PTPN6, RAB11FIP1, RBM47, REG4, RNF43, RORC, S100P, SAT1, SELP,
SERPINB1, SH2D1A, SKAP1, SLC27A2, SLC40A1, SPINT2, ST6GALNAC1, TC2N, TFCP2L1, TJP3, TM4SF5, TMC5, TMEM238L, TMEM45B, TMPRSS2, TNFSF10, TPSAB1, TRBC1, TRIM10, TRIM31, TTC22, UBASH3A, UGT1A6, VAMP8, VIL1,
VIPR1
